# WAY 213613

Organism: Homo sapiens
Source: Probes & Drugs

Targets (4):
- SLC1A1 (solute carrier family 1 member 1): cellular pActivity 5.72
- SLC1A2 (solute carrier family 1 member 2): inhibitor; biochemical pActivity 7.1; cellular pActivity 7.1
- SLC1A3 (solute carrier family 1 member 3): cellular pActivity 5.68
- SLC1A6 (solute carrier family 1 member 6): cellular pActivity 5.9
